Organism: Mus musculus
Source: Mouse Genome Informatics, Mammalian Phenotype annotations of single-gene genotypes

Genes whose perturbation gives this phenotype (1):
- Igh (immunoglobulin heavy chain complex): Igh<tm2.1Hws>/Igh<tm2.1Hws> PMID:16754718; Igh<tm1.1Hws>/Igh<tm1.1Hws> PMID:19050258; Igh<tm2.1Hws>/Igh<tm2.1Hws> PMID:19050258

Phenotype: increased early pro-B cell number
greater number of cells in the B lymphocyte lineage that undergo D-J rearrangement of the immunoglobulin heavy chain
Identifier: MP:0003133
Synonyms: increased number of early pro-B cells
Parent terms: is a abnormal early pro-B cell; is a increased pro-B cell number
